GO term: positive regulation of smooth muscle hypertrophy
Species: Homo sapiens
Database: Gene Ontology annotations
Description: Any process that activates or increases the frequency, rate or extent of smooth muscle hypertrophy.
Identifier: GO:1905149
Synonyms: up regulation of smooth muscle hypertrophy; up-regulation of smooth muscle hypertrophy; upregulation of smooth muscle hypertrophy
Parent terms: is a positive regulation of muscle hypertrophy; is a positive regulation of muscle adaptation; is a regulation of smooth muscle hypertrophy
Regulates: positively regulates smooth muscle hypertrophy
Aspect: biological process
Evidence codes: ISS sequence or structural similarity

Genes annotated directly (1):
- MIR17 (microRNA 17): involved in, ISS (occurs in pulmonary artery; part of cellular response to hypoxia); ISS (occurs in pulmonary artery; part of cellular response to stress)
